Organism: Homo sapiens
Source: TFLink, small- and large-scale evidence (part 3 of 3)

Targets, continued:
RFK, RFLNA, RFNG, RFPL4B, RFT1, RFTN1, RFWD3, RFX1, RFX2, RFX3, RFX5, RFX7, RFXANK, RFXAP, RGCC, RGL1, RGL2, RGP1, RGS1, RGS10, RGS12, RGS14, RGS16, RGS2, RGS5,
RGS6, RGS9, RGS9BP, RHAG, RHBDD1, RHBDD2, RHBDD3, RHBDF1, RHBDL1, RHCE, RHD, RHEX, RHOB, RHOBTB1, RHOBTB3, RHOC, RHOD, RHOF, RHOG, RHOH, RHOQ, RHOT1, RHOT2, RHOV, RHPN1,
RHPN2, RIBC1, RIC1, RIC8A, RIC8B, RICTOR, RIDA, RIF1, RIGI, RILP, RILPL1, RIMKLB, RIMOC1, RIN3, RING1, RINT1, RIOK1, RIOK2, RIOK3, RIOX1, RIPK1, RIPK2, RIPK4, RIPOR3, RIT1,
RITA1, RLF, RLIG1, RLIM, RLN3, RMC1, RMDN1, RMDN3, RMI1, RMND1, RMND5B, RMP64, RNASE4, RNASE6, RNASEH1, RNASEH2A, RNASEH2B, RNASEK, RNASEK-C17orf49, RNASEL, RND1, RND2, RND3, RNF10, RNF103,
RNF11, RNF111, RNF113A, RNF114, RNF115, RNF121, RNF123, RNF13, RNF130, RNF135, RNF138, RNF139, RNF14, RNF141, RNF144B, RNF145, RNF146, RNF149, RNF151, RNF152, RNF157, RNF166, RNF167, RNF168, RNF169,
RNF170, RNF180, RNF181, RNF182, RNF185, RNF187, RNF19A, RNF19B, RNF2, RNF207, RNF208, RNF213, RNF214, RNF215, RNF216, RNF217, RNF220, RNF223, RNF225, RNF24, RNF25, RNF26, RNF31, RNF32, RNF34,
RNF38, RNF40, RNF41, RNF43, RNF44, RNF5, RNF6, RNF7, RNF8, RNFT1, RNFT2, RNGTT, RNMT, RNPC3, RNPEPL1, RNPS1, RO60, ROBO3, ROCK1, ROGDI, ROMO1, ROPN1L, ROR2, RP2, RP9,
RPA1, RPA2, RPA3, RPAIN, RPAP1, RPAP2, RPAP3, RPE, RPF1, RPF2, RPGR, RPIA, RPL10, RPL10A, RPL11, RPL12, RPL13, RPL13A, RPL14, RPL15, RPL17, RPL17-C18orf32, RPL18, RPL18A, RPL19,
RPL21, RPL22, RPL22L1, RPL23, RPL23A, RPL24, RPL26, RPL26L1, RPL27, RPL27A, RPL28, RPL29, RPL3, RPL30, RPL31, RPL32, RPL34, RPL35, RPL35A, RPL36, RPL36A, RPL36A-HNRNPH2, RPL36AL, RPL37, RPL37A,
RPL38, RPL39, RPL39L, RPL3L, RPL4, RPL41, RPL5, RPL6, RPL7, RPL7A, RPL7L1, RPL8, RPL9, RPLP0, RPLP1, RPLP2, RPN1, RPN2, RPP14, RPP21, RPP25L, RPP38, RPP40, RPRD1A, RPRD1B,
RPS10, RPS10-NUDT3, RPS11, RPS12, RPS13, RPS14, RPS15, RPS15A, RPS16, RPS17, RPS18, RPS19, RPS19BP1, RPS2, RPS20, RPS21, RPS23, RPS24, RPS25, RPS26, RPS27, RPS27A, RPS27L, RPS28, RPS29,
RPS3, RPS3A, RPS4X, RPS5, RPS6, RPS6KA3, RPS6KA4, RPS6KA5, RPS6KB1, RPS6KB2, RPS6KC1, RPS7, RPS8, RPS9, RPSA, RPTOR, RPUSD1, RPUSD2, RPUSD4, RRAGA, RRAGB, RRAGC, RRAS, RRAS2, RRBP1,
RRM1, RRM2, RRM2B, RRN3, RRP1, RRP15, RRP1B, RRP36, RRP8, RRP9, RRS1, RSAD1, RSAD2, RSBN1, RSBN1L, RSF1, RSL1D1, RSL24D1, RSPH3, RSPH6A, RSPO4, RSPRY1, RSRC1, RSRC2, RSRP1,
RSU1, RTBDN, RTCA, RTCB, RTEL1, RTEL1-TNFRSF6B, RTF1, RTF2, RTKN, RTKN2, RTL10, RTL8A, RTL8B, RTL8C, RTN3, RTN4, RTN4IP1, RTN4R, RTN4RL1, RTRAF, RTTN, RUBCN, RUFY1, RUFY2, RUFY3,
RUMY2, RUNDC1, RUNX1, RUNX1T1, RUNX2, RUNX3, RUSC2, RUSF1, RUVBL2, RWDD1, RWDD2A, RWDD2B, RWDD3, RWDD4, RXRA, RXRB, RXYLT1, RYBP, RYK, S100A1, S100A11, S100A13, S100A2, S100PBP, S100Z,
S1PR1, S1PR2, SAAL1, SAC3D1, SACK1A, SACK1B, SACK1D, SACK1E, SACK1F, SACK1G, SACM1L, SAE1, SAFB, SAFB2, SALL2, SALL4, SAMD10, SAMD13, SAMD14, SAMD15, SAMD4A, SAMD4B, SAMHD1, SAMM50, SAMSN1,
SAMTOR, SANBR, SAP130, SAP18, SAP30, SAP30BP, SAP30L, SAPCD2, SAR1A, SAR1B, SARAF, SARNP, SARS1, SARS2, SART1, SART3, SASH3, SASS6, SAT1, SAT2, SATB2, SAV1, SAXO1, SAXO2, SAXO6,
SAYSD1, SBDS, SBF1, SBF2, SBNO1, SBNO2, SC5D, SCAF1, SCAF11, SCAF4, SCAF8, SCAI, SCAMP1, SCAMP2, SCAMP3, SCAMP4, SCAMP5, SCAND3, SCAP, SCAPER, SCARB1, SCARB2, SCD, SCFD1, SCFD2,
SCG5, SCGB2B2, SCIMP, SCIN, SCLT1, SCLY, SCMH1, SCN1B, SCN9A, SCNM1, SCNN1A, SCO1, SCO2, SCRIB, SCRN2, SCRN3, SCRT1, SCX, SCYL1, SCYL2, SCYL3, SDAD1, SDC1, SDC4, SDCBP,
SDCCAG8, SDE2, SDF2, SDF2L1, SDF4, SDHA, SDHAF1, SDHAF2, SDHAF3, SDHAF4, SDHB, SDHC, SDHD, SDR39U1, SDSL, SEC11A, SEC13, SEC14L1, SEC14L4, SEC16A, SEC22A, SEC22B, SEC22C, SEC23A, SEC23B,
SEC23IP, SEC24A, SEC24B, SEC24C, SEC24D, SEC31A, SEC61A1, SEC61A2, SEC61B, SEC61G, SEC62, SEC63, SECISBP2, SECISBP2L, SEH1L, SEL1L, SELENBP1, SELENOF, SELENOH, SELENOI, SELENOK, SELENOO, SELENOS, SELENOT, SELENOW,
SELPLG, SEM1, SEMA3C, SEMA3F, SEMA4C, SEMA7A, SENP1, SENP2, SENP3, SENP3-EIF4A1, SENP5, SENP6, SENP7, SENP8, SEPHS1, SEPHS2, SEPSECS, SEPTIN10, SEPTIN11, SEPTIN2, SEPTIN6, SEPTIN7, SEPTIN8, SEPTIN9, SERAC1,
SERBP1, SERF2, SERGEF, SERHL2, SERINC1, SERINC3, SERINC4, SERINC5, SERP1, SERPINA3, SERPINB1, SERPINB6, SERPINB9, SERPINH1, SERPINI1, SERTAD1, SERTAD2, SERTAD3, SESN1, SESN2, SET, SETBP1, SETD1A, SETD1B, SETD2,
SETD3, SETD4, SETD5, SETD6, SETD9, SETDB1, SETDB2, SETMAR, SETX, SEZ6L2, SF1, SF3A1, SF3A2, SF3A3, SF3B1, SF3B3, SF3B4, SF3B5, SF3B6, SFI1, SFN, SFPQ, SFR1, SFRP5, SFSWAP,
SFT2D1, SFT2D2, SFT2D3, SFTA2, SFXN1, SFXN2, SFXN4, SFXN5, SGF29, SGIP1, SGK1, SGK3, SGMS1, SGO1, SGO2, SGPL1, SGPP1, SGPP2, SGSH, SGSM2, SGSM3, SGTA, SGTB, SH2B1, SH2B3,
SH2D2A, SH2D3C, SH2D4B, SH2D6, SH3BGR, SH3BGRL, SH3BGRL2, SH3BGRL3, SH3BP1, SH3BP5, SH3BP5L, SH3GL1, SH3GL3, SH3GLB1, SH3RF1, SH3YL1, SHANK2, SHARPIN, SHB, SHBG, SHC1, SHC4, SHF, SHISA2, SHISA7,
SHISA9, SHKBP1, SHLD1, SHLD2, SHLD3, SHMT1, SHOC2, SHOX2, SHPK, SHQ1, SHROOM1, SIAE, SIAH1, SIAH2, SIDT1, SIDT2, SIGIRR, SIK2, SIKE1, SIL1, SIN3A, SIN3B, SINHCAF, SIPA1, SIPA1L1,
SIPA1L3, SIRAL2, SIRT1, SIRT2, SIRT3, SIRT4, SIRT5, SIRT6, SIRT7, SIVA1, SIX2, SIX4, SIX5, SKA1, SKA2, SKA3, SKAP2, SKI, SKIC2, SKIC3, SKIC8, SKIDA1, SKIL, SKP1, SKP2,
SLAIN1, SLAIN2, SLAMF1, SLAMF6, SLAMF7, SLBP, SLC10A3, SLC10A4, SLC10A7, SLC11A2, SLC12A1, SLC12A2, SLC12A5, SLC12A6, SLC12A7, SLC12A9, SLC13A3, SLC14A1, SLC15A3, SLC15A4, SLC16A1, SLC16A10, SLC16A12, SLC16A13, SLC16A5,
SLC16A6, SLC16A9, SLC17A2, SLC17A5, SLC18B1, SLC19A2, SLC1A4, SLC1A5, SLC20A1, SLC20A2, SLC22A13, SLC22A4, SLC22A5, SLC23A1, SLC24A1, SLC24A3, SLC25A1, SLC25A10, SLC25A11, SLC25A12, SLC25A13, SLC25A14, SLC25A15, SLC25A16, SLC25A17,
SLC25A19, SLC25A20, SLC25A21, SLC25A22, SLC25A23, SLC25A24, SLC25A25, SLC25A26, SLC25A28, SLC25A29, SLC25A3, SLC25A30, SLC25A32, SLC25A33, SLC25A35, SLC25A36, SLC25A37, SLC25A38, SLC25A39, SLC25A4, SLC25A40, SLC25A42, SLC25A44, SLC25A46, SLC25A5,
SLC25A51, SLC25A53, SLC25A6, SLC26A11, SLC26A2, SLC26A4, SLC26A8, SLC27A3, SLC27A4, SLC27A5, SLC29A1, SLC29A2, SLC29A3, SLC2A1, SLC2A11, SLC2A13, SLC2A2, SLC2A3, SLC2A4, SLC2A4RG, SLC2A8, SLC30A1, SLC30A5, SLC30A6, SLC30A7,
SLC30A9, SLC31A1, SLC31A2, SLC33A1, SLC33A2, SLC35A1, SLC35A2, SLC35A4, SLC35A5, SLC35B1, SLC35B2, SLC35B3, SLC35B4, SLC35C1, SLC35D1, SLC35D2, SLC35E1, SLC35E3, SLC35F5, SLC35F6, SLC35G1, SLC35G2, SLC35G6, SLC35H1, SLC37A3,
SLC38A1, SLC38A10, SLC38A12, SLC38A2, SLC38A6, SLC38A8, SLC39A1, SLC39A10, SLC39A11, SLC39A13, SLC39A14, SLC39A3, SLC39A6, SLC39A7, SLC39A8, SLC39A9, SLC3A2, SLC40A1, SLC41A1, SLC41A2, SLC41A3, SLC43A1, SLC43A2, SLC43A3, SLC44A1,
SLC45A2, SLC45A4, SLC48A1, SLC49A4, SLC4A2, SLC4A7, SLC50A1, SLC52A2, SLC5A11, SLC5A3, SLC5A6, SLC60A2, SLC66A1, SLC66A2, SLC66A3, SLC67A2, SLC68A1, SLC6A14, SLC6A19, SLC6A6, SLC6A8, SLC71A1, SLC71A2, SLC71A3P, SLC75A1,
SLC7A11, SLC7A2, SLC7A5, SLC7A6, SLC7A6OS, SLC7A7, SLC8A2, SLC8B1, SLC9A1, SLC9A6, SLC9A8, SLC9A9, SLC9B1, SLC9B2, SLC9D1, SLCO2B1, SLCO3A1, SLCO4A1, SLF1, SLF2, SLFN11, SLFN14, SLFNL1, SLIRP, SLIT2,
SLK, SLMAP, SLTM, SLU7, SLX4, SLX4IP, SLX9, SMAD2, SMAD3, SMAD4, SMAD5, SMAD6, SMAD7, SMAP1, SMAP2, SMARCA2, SMARCA4, SMARCA5, SMARCAD1, SMARCC1, SMARCC2, SMARCD1, SMARCD2, SMC1A, SMC2,
SMC3, SMC4, SMC5, SMC6, SMCHD1, SMCO1, SMCO4, SMCR8, SMDT1, SMG5, SMG6, SMG7, SMG8, SMG9, SMIM1, SMIM10, SMIM10L1, SMIM12, SMIM13, SMIM14, SMIM15, SMIM19, SMIM20, SMIM26, SMIM29,
SMIM30, SMIM5, SMIM7, SMIM8, SMNDC1, SMOX, SMPD1, SMPD2, SMS, SMTN, SMU1, SMUG1, SMURF1, SMURF2, SMYD2, SMYD3, SMYD5, SNAI1, SNAI3, SNAP23, SNAP29, SNAP47, SNAPC1, SNAPC2, SNAPC3,
SNAPC4, SNAPC5, SNAPIN, SND1, SNF8, SNIP1, SNPH, SNRK, SNRNP200, SNRNP25, SNRNP27, SNRNP40, SNRNP48, SNRNP70, SNRPA, SNRPA1, SNRPB, SNRPB2, SNRPC, SNRPD1, SNRPD2, SNRPD3, SNRPE, SNRPF, SNRPG,
SNTB2, SNU13, SNW1, SNX1, SNX11, SNX12, SNX13, SNX14, SNX15, SNX16, SNX17, SNX18, SNX19, SNX21, SNX25, SNX27, SNX29, SNX3, SNX30, SNX33, SNX4, SNX5, SNX6, SNX7, SNX8,
SNX9, SOAT1, SOCS1, SOCS2, SOCS3, SOCS4, SOCS5, SOCS7, SOD1, SOD2, SOHLH2, SON, SORBS1, SORT1, SOS1, SOS2, SOWAHC, SOX12, SOX13, SOX18, SOX7, SOX9, SP1, SP100, SP110,
SP140, SP140L, SP2, SP3, SP4, SP5, SP6, SP8, SPA17, SPACA5, SPACA6, SPAG17, SPAG4, SPAG5, SPAG7, SPAG8, SPAG9, SPART, SPAST, SPATA1, SPATA17, SPATA2, SPATA2L, SPATA32, SPATA33,
SPATA4, SPATA6, SPATC1L, SPATS1, SPATS2, SPC24, SPC25, SPCS2, SPCS3, SPDEF, SPDL1, SPDYC, SPECC1, SPECC1L, SPEF1, SPEN, SPESP1, SPG11, SPG7, SPHK2, SPI1, SPIB, SPICE1, SPIDR, SPIN1,
SPIN2B, SPIN3, SPIN4, SPINDOC, SPINK4, SPINT2, SPIRE1, SPIRE2, SPMAP2L, SPMIP1, SPMIP3, SPMIP4, SPMIP8, SPN, SPNS1, SPOCD1, SPOP, SPOPL, SPOUT1, SPPL2A, SPPL2B, SPPL3, SPR, SPRED1, SPRED2,
SPRED3, SPRING, SPRR2A, SPRTN, SPRY2, SPRY4, SPRYD3, SPRYD4, SPRYD7, SPSB1, SPSB2, SPTA1, SPTAN1, SPTB, SPTBN2, SPTBN4, SPTLC1, SPTLC2, SPTSSB, SPTY2D1, SQLE, SQSTM1, SRA1, SRBD1, SRCAP,
SRD5A1, SRD5A3, SREBF1, SREBF2, SREK1, SREK1IP1, SRF, SRFBP1, SRGAP1, SRGAP2, SRGAP2C, SRGAP3, SRGN, SRI, SRM, SRP14, SRP19, SRP54, SRP68, SRP72, SRP9, SRPK1, SRPK2, SRPRA, SRPRB,
SRR, SRRD, SRRM1, SRRM2, SRRM3, SRRM5, SRRT, SRSF1, SRSF10, SRSF11, SRSF2, SRSF3, SRSF4, SRSF5, SRSF6, SRSF7, SRSF8, SRSF9, SRXN1, SS18L1, SS18L2, SSB, SSBP1, SSBP2, SSBP3,
SSBP4, SSC4D, SSC5D, SSH2, SSH3, SSMEM1, SSNA1, SSR1, SSR2, SSR3, SSRP1, SSU72, SSX2IP, ST13, ST20, ST3GAL1, ST3GAL3, ST3GAL4, ST3GAL6, ST6GAL1, ST6GALNAC1, ST6GALNAC4, ST7, ST7L, ST8SIA4,
ST8SIA6, STAG1, STAG2, STAM, STAM2, STAMBP, STAP1, STAP2, STAR, STARD3, STARD3NL, STARD4, STARD5, STARD6, STARD7, STARD8, STARD9, STAT1, STAT2, STAT3, STAT5A, STAT5B, STAT6, STAU1, STAU2,
STC1, STC2, STEAP1, STEAP1B, STEAP3, STEEP1, STIL, STIM1, STIM2, STIP1, STK10, STK11, STK11IP, STK16, STK17A, STK17B, STK26, STK3, STK32C, STK33, STK36, STK38, STK38L, STK4, STK40,
STKLD1, STMN1, STMN3, STMP1, STN1, STOM, STOML1, STOML2, STON2, STPG1, STPG2, STPG4, STRADA, STRADB, STRAP, STRIP1, STRIP2, STRN, STRN3, STT3A, STT3B, STUB1, STX10, STX12, STX16,
STX16-NPEPL1, STX17, STX18, STX1B, STX3, STX4, STX5, STX6, STX7, STX8, STXBP1, STXBP2, STXBP3, STXBP4, STXBP5, STYX, STYXL1, SUB1, SUCLA2, SUCLG2, SUCNR1, SUCO, SUDS3, SUFU, SUGCT,
SUGP1, SUGP2, SUGT1, SULF2, SULT2B1, SULT6B1, SUMF1, SUMF2, SUMO1, SUMO2, SUMO3, SUN1, SUN2, SUOX, SUPT16H, SUPT20H, SUPT3H, SUPT4H1, SUPT5H, SUPT6H, SUPT7L, SUPV3L1, SURF1, SURF2, SURF4,
SURF6, SUSD1, SUV39H1, SUV39H2, SUZ12, SVBP, SVIP, SWAP70, SWI5, SWSAP1, SWT1, SYAP1, SYCE2, SYCE3, SYCN, SYCP2, SYCP2L, SYDE2, SYF2, SYK, SYMPK, SYNCRIP, SYNE2, SYNE4, SYNGAP1,
SYNGR2, SYNGR4, SYNJ1, SYNJ2, SYNJ2BP, SYNJ2BP-COX16, SYNPO, SYNRG, SYP, SYPL1, SYS1-DBNDD2, SYT10, SYT11, SYT7, SYTL1, SYTL2, SYTL3, SYVN1, SZRD1, SZT2, TAB1, TACC1, TACC3, TACO1, TACSTD2,
TADA1, TADA3, TAF1, TAF10, TAF11, TAF12, TAF13, TAF15, TAF1A, TAF1B, TAF1C, TAF1D, TAF2, TAF3, TAF4, TAF5, TAF5L, TAF6, TAF7, TAF8, TAF9, TAF9B, TAFAZZIN, TAGAP, TAGLN2,
TAL1, TALDO1, TAMM41, TANC1, TANGO2, TANGO6, TANK, TAOK1, TAOK2, TAOK3, TAP1, TAP2, TAPBPL, TAPT1, TARBP1, TARBP2, TARDBP, TARS1, TARS2, TARS3, TAS1R1, TAS1R3, TAS2R14, TASL, TASOR,
TASOR2, TASP1, TATDN1, TATDN2, TATDN3, TAX1BP1, TAX1BP3, TBC1D1, TBC1D10A, TBC1D10C, TBC1D12, TBC1D13, TBC1D14, TBC1D15, TBC1D17, TBC1D19, TBC1D2, TBC1D20, TBC1D22A, TBC1D22B, TBC1D23, TBC1D24, TBC1D25, TBC1D30, TBC1D31,
TBC1D32, TBC1D4, TBC1D5, TBC1D7, TBC1D8, TBC1D9, TBC1D9B, TBCA, TBCC, TBCCD1, TBCD, TBCE, TBCK, TBK1, TBL1X, TBL1XR1, TBL2, TBL3, TBP, TBPL1, TBX18, TBX2, TBX3, TBX6, TBXA2R,
TCAF1, TCAIM, TCAP, TCEA1, TCEA2, TCEAL9, TCEANC, TCEANC2, TCERG1, TCF12, TCF19, TCF25, TCF3, TCF4, TCF7, TCF7L2, TCFL5, TCHP, TCIRG1, TCOF1, TCP1, TCP11L1, TCP11L2, TCTA, TCTN1,
TCTN3, TDG, TDH, TDP1, TDP2, TDRD3, TDRD7, TEAD1, TEAD2, TEAD3, TEC, TECPR1, TECPR2, TECR, TEDC1, TEDC2, TEFM, TEKTIP1, TELO2, TEN1, TENT2, TENT4A, TENT4B, TENT5A, TENT5B,
TENT5C, TEP1, TEPSIN, TERF1, TERF2, TERF2IP, TES, TESK1, TESK2, TESMIN, TESPA1, TET1, TET2, TEX10, TEX14, TEX15, TEX2, TEX22, TEX30, TEX38, TEX52, TEX9, TF, TFAM, TFAP2A,
TFAP2C, TFAP4, TFB1M, TFB2M, TFCP2, TFDP2, TFE3, TFEB, TFG, TFIP11, TFPI, TFPT, TFR2, TFRC, TGDS, TGFA, TGFB1, TGFB2, TGFBR1, TGFBR3, TGFBR3L, TGFBRAP1, TGIF1, TGIF2, TGIF2-RAB5IF,
TGOLN2, TGS1, THADA, THAP1, THAP11, THAP12, THAP2, THAP3, THAP4, THAP5, THAP6, THAP7, THAP8, THAP9, THBD, THBS1, THBS3, THBS4, THEM4, THEM6, THG1L, THNSL1, THOC1, THOC2, THOC6,
THOC7, THOP1, THRAP3, THRB, THSD4, THSD8, THUMPD1, THUMPD2, THUMPD3, THYN1, TIA1, TIAL1, TICAM1, TICAM2, TICRR, TIFA, TIGAR, TIGD1, TIGD2, TIGD3, TIGD4, TIGD5, TIGD6, TIGD7, TIMCC,
TIMELESS, TIMM10, TIMM10B, TIMM13, TIMM17A, TIMM17B, TIMM21, TIMM22, TIMM23, TIMM23B, TIMM29, TIMM44, TIMM50, TIMM8A, TIMM8B, TIMM9, TIMMDC1, TIMP1, TIMP2, TIMP3, TINAGL1, TINF2, TIPARP, TIPE1, TIPIN,
TIPRL, TIRAP, TJAP1, TJP1, TJP2, TJP3, TK1, TK2, TKFC, TKT, TLCD1, TLCD2, TLCD3B, TLCD4, TLCD4-RWDD3, TLCD5, TLE1, TLE2, TLE3, TLE4, TLK1, TLK2, TLN1, TLN2, TLNRD1,
TLR1, TLR10, TLR5, TLR6, TM2D1, TM2D2, TM2D3, TM4SF19, TM7SF2, TM7SF3, TM9SF1, TM9SF3, TM9SF4, TMA16, TMA7, TMBIM1, TMBIM4, TMBIM6, TMC4, TMC6, TMC7, TMC8, TMCC1, TMCC2, TMCC3,
TMCO1, TMCO6, TMED1, TMED10, TMED2, TMED3, TMED4, TMED5, TMED7, TMED8, TMED9, TMEM102, TMEM106A, TMEM106B, TMEM106C, TMEM107, TMEM11, TMEM116, TMEM120A, TMEM120B, TMEM121, TMEM126A, TMEM126B, TMEM127, TMEM128,
TMEM129, TMEM131, TMEM131L, TMEM134, TMEM135, TMEM138, TMEM140, TMEM141, TMEM143, TMEM147, TMEM14A, TMEM14B, TMEM14C, TMEM150A, TMEM150B, TMEM156, TMEM161A, TMEM161B, TMEM164, TMEM165, TMEM167A, TMEM167B, TMEM169, TMEM170A, TMEM170B,
TMEM175, TMEM177, TMEM179B, TMEM18, TMEM182, TMEM183A, TMEM184C, TMEM185B, TMEM186, TMEM187, TMEM192, TMEM198, TMEM201, TMEM203, TMEM205, TMEM208, TMEM209, TMEM214, TMEM216, TMEM217, TMEM219, TMEM222, TMEM223, TMEM230, TMEM231,
TMEM232, TMEM233, TMEM234, TMEM237, TMEM238, TMEM242, TMEM243, TMEM245, TMEM247, TMEM248, TMEM25, TMEM250, TMEM253, TMEM254, TMEM256, TMEM256-PLSCR3, TMEM258, TMEM259, TMEM260, TMEM263, TMEM265, TMEM267, TMEM268, TMEM33, TMEM35B,
TMEM38A, TMEM38B, TMEM39A, TMEM39B, TMEM41A, TMEM41B, TMEM42, TMEM43, TMEM44, TMEM45B, TMEM50A, TMEM50B, TMEM52, TMEM53, TMEM54, TMEM59, TMEM60, TMEM62, TMEM63A, TMEM63B, TMEM64, TMEM65, TMEM68, TMEM69, TMEM70,
TMEM79, TMEM80, TMEM87A, TMEM87B, TMEM8B, TMEM9, TMEM94, TMEM97, TMEM9B, TMF1, TMLHE, TMOD3, TMPO, TMPPE, TMPRSS11F, TMPRSS13, TMPRSS9, TMSB10, TMSB4X, TMT1A, TMTC2, TMTC3, TMTC4, TMUB1, TMUB2,
TMX1, TMX2, TMX3, TMX4, TNF, TNFAIP1, TNFAIP3, TNFAIP8, TNFRSF10A, TNFRSF10B, TNFRSF10D, TNFRSF12A, TNFRSF13C, TNFRSF17, TNFRSF19, TNFRSF1A, TNFRSF1B, TNFRSF21, TNFRSF6B, TNFSF10, TNFSF4, TNFSF9, TNIK, TNIP1, TNIP2,
TNK1, TNK2, TNKS, TNKS2, TNNC1, TNNC2, TNNI3, TNNI3K, TNNT3, TNPO1, TNPO2, TNPO3, TNRC18, TNRC6A, TNRC6B, TNRC6C, TNS1, TNS2, TOB1, TOB2, TOE1, TOGARAM1, TOLLIP, TOM1L1, TOM1L2,
TOMM20, TOMM22, TOMM34, TOMM40, TOMM5, TOMM6, TOMM7, TOMM70, TONSL, TOP1, TOP2A, TOP2B, TOP3A, TOP3B, TOP6BL, TOPBP1, TOPORS, TOR1A, TOR1AIP1, TOR1AIP2, TOR1B, TOR2A, TOR3A, TOR4A, TOX4,
TP53, TP53BP1, TP53BP2, TP53I11, TP53I13, TP53I3, TP53INP1, TP53RK, TPCN1, TPCN2, TPD52L1, TPD52L2, TPGS1, TPGS2, TPI1, TPK1, TPM1, TPM2, TPM3, TPM4, TPMT, TPP2, TPPP, TPR, TPRA1,
TPRKB, TPRN, TPT1, TPX2, TRA2A, TRA2B, TRABD2A, TRAC, TRADD, TRAF1, TRAF2, TRAF4, TRAF6, TRAF7, TRAFD1, TRAIP, TRAJ10, TRAJ11, TRAJ12, TRAJ22, TRAJ23, TRAJ27, TRAJ28, TRAJ30, TRAJ31,
TRAJ32, TRAJ33, TRAJ34, TRAJ35, TRAJ37, TRAJ40, TRAJ45, TRAJ46, TRAJ47, TRAJ48, TRAJ49, TRAJ50, TRAJ52, TRAJ53, TRAJ54, TRAJ6, TRAJ7, TRAJ9, TRAK1, TRAK2, TRAM1, TRAM2, TRAP1, TRAPPC1, TRAPPC10,
TRAPPC11, TRAPPC12, TRAPPC13, TRAPPC14, TRAPPC2, TRAPPC2B, TRAPPC3, TRAPPC4, TRAPPC5, TRAPPC6A, TRAPPC6B, TRBV14, TRDMT1, TREML2, TRERF1, TREX1, TRIAP1, TRIB1, TRIB2, TRIM11, TRIM13, TRIM14, TRIM16, TRIM2, TRIM21,
TRIM22, TRIM24, TRIM25, TRIM26, TRIM27, TRIM28, TRIM29, TRIM3, TRIM33, TRIM35, TRIM36, TRIM37, TRIM38, TRIM39, TRIM4, TRIM41, TRIM46, TRIM52, TRIM56, TRIM58, TRIM6, TRIM6-TRIM34, TRIM62, TRIM63, TRIM65,
TRIM66, TRIM67, TRIM69, TRIM7, TRIM8, TRIO, TRIP11, TRIP13, TRIP4, TRIP6, TRIR, TRIT1, TRMO, TRMT1, TRMT10B, TRMT10C, TRMT11, TRMT112, TRMT13, TRMT1L, TRMT2A, TRMT2B, TRMT44, TRMT5, TRMT6,
TRMT61A, TRMT61B, TRMU, TRNAU1AP, TRNP1, TRNT1, TROAP, TRPC1, TRPC4AP, TRPM4, TRPM7, TRPT1, TRUB1, TRUB2, TSC2, TSC22D1, TSC22D2, TSC22D3, TSC22D4, TSEN15, TSEN2, TSEN34, TSEN54, TSFM, TSG101,
TSGA10, TSHZ1, TSLIG1, TSLIG2, TSLIG3A, TSLIG3B, TSLIG3C, TSN, TSNARE1, TSNAX, TSNAX-DISC1, TSNAXIP1, TSPAN10, TSPAN14, TSPAN17, TSPAN31, TSPAN4, TSPAN9, TSPEAR, TSPOAP1, TSPYL1, TSPYL2, TSPYL4, TSPYL5, TSPYL6,
TSR1, TSR2, TSR3, TSSC4, TSSK3, TSSK6, TSTD1, TSTD2, TSTD3P, TTC1, TTC13, TTC14, TTC17, TTC19, TTC21A, TTC21B, TTC23, TTC27, TTC3, TTC31, TTC32, TTC33, TTC38, TTC39A, TTC39C,
TTC4, TTC5, TTC6, TTC7A, TTC7B, TTC8, TTC9C, TTF1, TTF2, TTI1, TTI2, TTL, TTLL12, TTLL3, TTLL4, TTLL5, TTPAL, TUBA1A, TUBA1B, TUBA1C, TUBA4A, TUBB, TUBB2A, TUBB3, TUBB4B,
TUBB6, TUBD1, TUBE1, TUBG1, TUBG2, TUBGCP3, TUBGCP4, TUBGCP5, TUBGCP6, TUFM, TUFT1, TULP2, TULP3, TULP4, TUSC2, TUSC3, TUT1, TUT4, TUT7, TVP23B, TVP23C, TWF1, TWF2, TWNK, TWSG1,
TXLNA, TXLNG, TXN, TXN2, TXNDC11, TXNDC12, TXNDC15, TXNDC16, TXNDC17, TXNDC2, TXNDC5, TXNDC9, TXNIP, TXNL4A, TXNL4B, TXNRD2, TXNRD3, TYK2, TYMP, TYMS, TYSND1, TYW1, TYW1B, TYW2, TYW3,
TYW5, TZMP1, U2AF1L4, U2AF2, U2SURP, UACA, UAP1, UAP1L1, UBA1, UBA2, UBA3, UBA5, UBA52, UBA6, UBA7, UBAC1, UBAC2, UBALD1, UBALD2, UBAP1, UBAP2, UBAP2L, UBASH3A, UBB, UBC,
UBE2A, UBE2B, UBE2D1, UBE2D2, UBE2D3, UBE2D4, UBE2E1, UBE2E3, UBE2F, UBE2F-SCLY, UBE2G1, UBE2G2, UBE2H, UBE2I, UBE2J1, UBE2J2, UBE2K, UBE2L3, UBE2L5, UBE2M, UBE2N, UBE2O, UBE2Q1, UBE2Q2, UBE2R2,
UBE2S, UBE2T, UBE2V1, UBE2V2, UBE2W, UBE2Z, UBE3A, UBE3B, UBE3C, UBE3D, UBE4A, UBE4B, UBFD1, UBIAD1, UBL4A, UBL5, UBL7, UBLCP1, UBN1, UBN2, UBOX5, UBP1, UBQLN1, UBQLN2, UBQLN4,
UBR1, UBR2, UBR3, UBR4, UBR5, UBR7, UBTD1, UBTD2, UBTF, UBXN1, UBXN10, UBXN2A, UBXN2B, UBXN4, UBXN7, UBXN8, UCHL3, UCHL5, UCK1, UCK2, UCKL1, UCP2, UEVLD, UFD1, UFL1,
UFM1, UFSP1, UFSP2, UGCG, UGDH, UGGT1, UGGT2, UGP2, UHRF2, UIMC1, ULBP1, ULK1, ULK2, ULK3, UMAD1, UMPS, UNC119, UNC119B, UNC13B, UNC45A, UNC50, UNC5B, UNC79, UNC93B1, UNG,
UNK, UPF1, UPF2, UPF3A, UPF3B, UPK3BL1, UPP2, UQCC1, UQCC2, UQCC3, UQCC4, UQCC5, UQCC6, UQCR10, UQCR11, UQCRB, UQCRC1, UQCRC2, UQCRH, UQCRQ, URB1, URB2, URGCP, URGCP-MRPS24, URI1,
URM1, UROD, UROS, USE1, USF1, USF2, USO1, USP1, USP10, USP11, USP12, USP14, USP15, USP16, USP19, USP2, USP20, USP21, USP22, USP24, USP25, USP27X, USP28, USP3, USP30,
USP32, USP33, USP34, USP35, USP36, USP37, USP38, USP39, USP4, USP40, USP42, USP45, USP46, USP47, USP48, USP49, USP5, USP53, USP54, USP6NL, USP7, USP8, USP9X, USPL1, UTP14A,
UTP15, UTP18, UTP20, UTP23, UTP25, UTP3, UTP4, UVRAG, UVSSA, UXS1, UXT, VAC14, VAMP1, VAMP2, VAMP3, VAMP4, VAMP8, VANGL2, VAPA, VAPB, VARS1, VARS2, VASN, VASP, VAT1,
VBP1, VCAM1, VCF1, VCF2, VCL, VCP, VCPIP1, VCPKMT, VDAC1, VDAC3, VDR, VEGFA, VEPH1, VEZF1, VEZT, VGF, VGLL4, VHL, VILL, VIM, VIPAS39, VIRMA, VMA12, VMA21, VMA22,
VMAC, VMP1, VNN2, VPS11, VPS13A, VPS13B, VPS13C, VPS13D, VPS16, VPS18, VPS25, VPS26A, VPS26B, VPS26C, VPS28, VPS29, VPS33A, VPS33B, VPS35, VPS36, VPS37A, VPS37B, VPS37C, VPS39, VPS41,
VPS45, VPS4A, VPS4B, VPS50, VPS51, VPS52, VPS53, VPS54, VPS72, VPS8, VPS9D1, VRK1, VRK2, VRK3, VRTN, VSIG10, VSIR, VTA1, VTCN1, VTI1A, VTI1B, VWA1, VWA5A, VWA7, VWA8,
VWCE, VWDE, WAC, WAPL, WARS2, WAS, WASF1, WASF2, WASHC2A, WASHC2C, WASHC3, WASHC4, WASHC5, WASL, WBP1, WBP11, WBP1L, WBP2, WBP4, WDCP, WDFY1, WDFY2, WDFY3, WDFY4, WDHD1,
WDPCP, WDR1, WDR11, WDR12, WDR18, WDR20, WDR24, WDR25, WDR26, WDR27, WDR3, WDR31, WDR33, WDR35, WDR36, WDR37, WDR4, WDR41, WDR43, WDR44, WDR45, WDR45B, WDR46, WDR47, WDR48,
WDR53, WDR54, WDR55, WDR5B, WDR6, WDR62, WDR70, WDR73, WDR74, WDR75, WDR76, WDR77, WDR81, WDR82, WDR87, WDR89, WDR90, WDR91, WDR93, WDR97, WDSUB1, WEE1, WFDC3, WFS1, WHAMM,
WHR1, WHRN, WIPF1, WIPF2, WIPI1, WIPI2, WIZ, WNK1, WNK4, WNT2B, WNT9A, WRAP53, WRAP73, WRN, WRNIP1, WSB1, WSB2, WT1, WTAP, WWC1, WWC2, WWOX, WWP1, WWP2, XAB2,
XBP1, XKR6, XKR9, XPA, XPC, XPNPEP1, XPNPEP3, XPO1, XPO4, XPO5, XPO6, XPO7, XPOT, XPR1, XRCC1, XRCC2, XRCC3, XRCC4, XRCC5, XRCC6, XRN1, XRN2, XRRA1, XTBD1, XXYLT1,
XYLB, XYLT2, YAE1, YAP1, YARS1, YARS2, YBEY, YBX1, YBX2, YBX3, YDJC, YEATS2, YEATS4, YES1, YIF1A, YIF1B, YIPF1, YIPF2, YIPF3, YIPF4, YIPF5, YIPF6, YIPF7, YJU2, YJU2B,
YKT6, YLPM1, YME1L1, YOD1, YPEL1, YPEL4, YPEL5, YRDC, YTHDC1, YTHDC2, YTHDF1, YTHDF2, YTHDF3, YWHAB, YWHAE, YWHAG, YWHAH, YWHAQ, YWHAZ, YY1, YY1AP1, ZAR1L, ZBED1, ZBED11, ZBED3,
ZBED4, ZBED5, ZBED6, ZBED8, ZBED8L, ZBTB1, ZBTB10, ZBTB11, ZBTB12, ZBTB14, ZBTB17, ZBTB18, ZBTB2, ZBTB20, ZBTB21, ZBTB22, ZBTB24, ZBTB25, ZBTB26, ZBTB3, ZBTB32, ZBTB33, ZBTB34, ZBTB35, ZBTB37,
ZBTB39, ZBTB4, ZBTB40, ZBTB41, ZBTB42, ZBTB43, ZBTB44, ZBTB47, ZBTB48, ZBTB49, ZBTB5, ZBTB6, ZBTB7A, ZBTB7B, ZBTB8A, ZBTB9, ZC2HC1A, ZC2HC1C, ZC3H10, ZC3H11A, ZC3H11D, ZC3H12A, ZC3H13, ZC3H14, ZC3H15,
ZC3H18, ZC3H3, ZC3H4, ZC3H6, ZC3H7A, ZC3H7B, ZC3H8, ZC3HAV1, ZC3HC1, ZC4H2, ZCCHC10, ZCCHC14, ZCCHC17, ZCCHC2, ZCCHC24, ZCCHC4, ZCCHC7, ZCCHC8, ZCCHC9, ZCRB1, ZCWPW1, ZCWPW2, ZDHHC1, ZDHHC12, ZDHHC13,
ZDHHC14, ZDHHC16, ZDHHC17, ZDHHC18, ZDHHC2, ZDHHC20, ZDHHC21, ZDHHC24, ZDHHC3, ZDHHC4, ZDHHC5, ZDHHC6, ZDHHC7, ZDHHC8, ZEB1, ZEB2, ZER1, ZFAND1, ZFAND2A, ZFAND2B, ZFAND3, ZFAND5, ZFAND6, ZFAT, ZFHX2,
ZFP1, ZFP14, ZFP30, ZFP36, ZFP36L1, ZFP36L2, ZFP37, ZFP41, ZFP62, ZFP69, ZFP69B, ZFP82, ZFP90, ZFP91, ZFP91-CNTF, ZFPL1, ZFPM1, ZFPM2, ZFR, ZFTRAF1, ZFX, ZFYVE16, ZFYVE19, ZFYVE21, ZFYVE26,
ZFYVE27, ZFYVE9, ZGPAT, ZGRF1, ZHX1, ZHX1-C8orf76, ZHX2, ZIC1, ZIC2, ZKSCAN1, ZKSCAN2, ZKSCAN3, ZKSCAN4, ZKSCAN5, ZKSCAN8, ZMAT1, ZMAT2, ZMAT3, ZMAT5, ZMIZ1, ZMIZ2, ZMPSTE24, ZMYM1, ZMYM2, ZMYM3,
ZMYM4, ZMYM5, ZMYND12, ZMYND19, ZMYND8, ZNF10, ZNF100, ZNF101, ZNF106, ZNF107, ZNF117, ZNF12, ZNF121, ZNF133, ZNF134, ZNF136, ZNF138, ZNF14, ZNF141, ZNF142, ZNF143, ZNF146, ZNF148, ZNF154, ZNF16,
ZNF160, ZNF165, ZNF169, ZNF17, ZNF174, ZNF175, ZNF18, ZNF180, ZNF181, ZNF182, ZNF184, ZNF189, ZNF19, ZNF195, ZNF197, ZNF2, ZNF200, ZNF202, ZNF205, ZNF207, ZNF211, ZNF212, ZNF213, ZNF215, ZNF217,
ZNF219, ZNF221, ZNF222, ZNF226, ZNF227, ZNF23, ZNF232, ZNF235, ZNF239, ZNF24, ZNF248, ZNF25, ZNF250, ZNF251, ZNF253, ZNF254, ZNF256, ZNF257, ZNF26, ZNF260, ZNF263, ZNF264, ZNF266, ZNF267, ZNF268,
ZNF273, ZNF274, ZNF275, ZNF276, ZNF277, ZNF28, ZNF280A, ZNF280B, ZNF280C, ZNF280D, ZNF281, ZNF282, ZNF286A, ZNF287, ZNF292, ZNF296, ZNF3, ZNF30, ZNF300, ZNF302, ZNF304, ZNF311, ZNF316, ZNF317, ZNF318,
ZNF319, ZNF32, ZNF320, ZNF321P, ZNF322, ZNF324, ZNF324B, ZNF326, ZNF331, ZNF333, ZNF335, ZNF337, ZNF33A, ZNF33B, ZNF34, ZNF343, ZNF346, ZNF347, ZNF35, ZNF350, ZNF354A, ZNF354B, ZNF362, ZNF367, ZNF37A,
ZNF383, ZNF384, ZNF385A, ZNF391, ZNF394, ZNF396, ZNF397, ZNF398, ZNF407, ZNF408, ZNF41, ZNF410, ZNF414, ZNF425, ZNF426, ZNF428, ZNF43, ZNF430, ZNF431, ZNF432, ZNF433, ZNF436, ZNF438, ZNF44, ZNF440,
ZNF441, ZNF442, ZNF443, ZNF445, ZNF446, ZNF449, ZNF45, ZNF451, ZNF460, ZNF461, ZNF467, ZNF468, ZNF473, ZNF48, ZNF480, ZNF485, ZNF487, ZNF490, ZNF493, ZNF496, ZNF497, ZNF500, ZNF501, ZNF502, ZNF507,
ZNF510, ZNF511-PRAP1, ZNF512, ZNF512B, ZNF513, ZNF514, ZNF517, ZNF518A, ZNF518B, ZNF524, ZNF526, ZNF527, ZNF529, ZNF530, ZNF541, ZNF543, ZNF544, ZNF546, ZNF552, ZNF554, ZNF555, ZNF556, ZNF557, ZNF558, ZNF561,
ZNF562, ZNF564, ZNF565, ZNF566, ZNF567, ZNF569, ZNF57, ZNF572, ZNF573, ZNF574, ZNF576, ZNF579, ZNF580, ZNF581, ZNF584, ZNF585A, ZNF585B, ZNF586, ZNF587B, ZNF589, ZNF592, ZNF593, ZNF594, ZNF595, ZNF596,
ZNF597, ZNF598, ZNF600, ZNF605, ZNF608, ZNF609, ZNF610, ZNF611, ZNF614, ZNF616, ZNF619, ZNF620, ZNF621, ZNF622, ZNF623, ZNF624, ZNF626, ZNF627, ZNF629, ZNF638, ZNF639, ZNF641, ZNF644, ZNF646, ZNF649,
ZNF652, ZNF653, ZNF654, ZNF655, ZNF66, ZNF664, ZNF665, ZNF668, ZNF669, ZNF670, ZNF670-ZNF695, ZNF671, ZNF672, ZNF674, ZNF675, ZNF678, ZNF680, ZNF681, ZNF684, ZNF687, ZNF688, ZNF691, ZNF692, ZNF695, ZNF696,
ZNF697, ZNF699, ZNF7, ZNF70, ZNF700, ZNF703, ZNF706, ZNF707, ZNF708, ZNF709, ZNF713, ZNF714, ZNF717, ZNF718, ZNF721, ZNF726, ZNF732, ZNF736, ZNF738, ZNF74, ZNF740, ZNF746, ZNF747, ZNF749, ZNF75A,
ZNF75D, ZNF76, ZNF761, ZNF764, ZNF765, ZNF766, ZNF768, ZNF77, ZNF770, ZNF771, ZNF774, ZNF775, ZNF776, ZNF778, ZNF780A, ZNF780B, ZNF781, ZNF782, ZNF783, ZNF784, ZNF785, ZNF786, ZNF787, ZNF788P, ZNF789,
ZNF79, ZNF791, ZNF799, ZNF8, ZNF800, ZNF805, ZNF808, ZNF81, ZNF813, ZNF814, ZNF816, ZNF821, ZNF823, ZNF827, ZNF83, ZNF830, ZNF836, ZNF837, ZNF839, ZNF84, ZNF841, ZNF843, ZNF845, ZNF850, ZNF852,
ZNF862, ZNF865, ZNF880, ZNF888, ZNF891, ZNF92, ZNF93, ZNFX1, ZNHIT1, ZNHIT2, ZNHIT3, ZNHIT6, ZNRD2, ZNRF1, ZNRF2, ZNRF3, ZP3, ZPBP, ZPBP2, ZPR1, ZRANB2, ZRANB3, ZRSR2, ZSCAN12, ZSCAN16,
ZSCAN20, ZSCAN21, ZSCAN22, ZSCAN23, ZSCAN25, ZSCAN26, ZSCAN29, ZSCAN30, ZSCAN31, ZSCAN32, ZSCAN5A, ZSCAN9, ZSWIM1, ZSWIM3, ZSWIM6, ZSWIM7, ZSWIM8, ZSWIM9, ZUP1, ZW10, ZWILCH, ZWINT, ZXDC, ZYG11A, ZYG11B,
ZYX, ZZEF1, ZZZ3

Transcription factor: PML (PML nuclear body scaffold)
